phenylketonuria
Danio rerio, Alliance of Genome Resources disease annotations

An amino acid metabolic disorder that is characterized by a mutation in the gene for the hepatic enzyme phenylalanine hydroxylase (PAH), rendering it nonfunctional.

Identifier: DOID:9281
Synonyms: atypical phenylketonuria; atypical PKU; BH4 deficiency; classical phenylketonuria; Folling's disease; Folling Disease
Parent terms: is a Metabolic Brain Diseases, Inborn; is a amino acid metabolic disorder
Child terms with annotated genes: BH4-deficient hyperphenylalaninemia C (5); BH4-deficient hyperphenylalaninemia D (1); BH4-deficient hyperphenylalaninemia A (1); BH4-deficient hyperphenylalaninemia B (2)
Evidence codes: IEA electronic annotation

Associated genes (13):
- psph (phosphoserine phosphatase): marker via orthology, IEA based on Psph (Rno)
- g6pd (glucose-6-phosphate dehydrogenase): marker via orthology, IEA based on G6pd (Rno)
- qdprb.2 (quinoid dihydropteridine reductase b, tandem duplicate 2): implicated via orthology, IEA based on QDPR (Hsa)
- hnf1a (HNF1 homeobox a): implicated via orthology, IEA based on Hnf1a (Mmu)
- dnajc12 (DnaJ heat shock protein family (Hsp40) member C12): implicated via orthology, IEA based on DNAJC12 (Hsa)
- pah (phenylalanine hydroxylase): implicated via orthology, IEA based on Hn (Dme), PAH (Hsa), Pah (Mmu), pah-1 (Cel)
- qdprb.1 (quinoid dihydropteridine reductase b, tandem duplicate 1): implicated via orthology, IEA based on QDPR (Hsa)
- qdprb.3 (quinoid dihydropteridine reductase b, tandem duplicate 3): implicated via orthology, IEA based on QDPR (Hsa)
- duox (dual oxidase): implicated via orthology, IEA based on bli-3 (Cel)
- cat (catalase): marker via orthology, IEA based on Cat (Rno)
- qdpra (quinoid dihydropteridine reductase a): implicated via orthology, IEA based on QDPR (Hsa)
- qdprb.4 (quinoid dihydropteridine reductase b, tandem duplicate 4): implicated via orthology, IEA based on QDPR (Hsa)
- pts (6-pyruvoyltetrahydropterin synthase): implicated via orthology, IEA based on PTS (Hsa)

Further genes annotated to more specific terms (3):
gch1 gch2 pcbd1
